negative regulation of embryonic development
Homo sapiens, Harmonizome dataset GO Biological Process Annotations 2015

Any process that stops, prevents, or reduces the frequency, rate or extent of embryonic development. (Gene Ontology, GO_0045992)

Link: http://amigo.geneontology.org/amigo/term/GO:0045992
Set type: biological process

Genes (26):
- BMP4 (bone morphogenetic protein 4)
- BMP7 (bone morphogenetic protein 7)
- COL5A1 (collagen type V alpha 1 chain)
- COL5A2 (collagen type V alpha 2 chain)
- CTNNB1 (catenin beta 1)
- DKK1 (dickkopf Wnt signaling pathway inhibitor 1)
- FUZ (fuzzy planar cell polarity protein)
- FZD3 (frizzled class receptor 3)
- FZD7 (frizzled class receptor 7)
- GATA3 (GATA binding protein 3)
- GPR161 (G protein-coupled receptor 161)
- IFT54 (intraflagellar transport 54)
- LRP6 (LDL receptor related protein 6)
- MESP1 (mesoderm posterior bHLH transcription factor 1)
- NRARP (NOTCH regulated ankyrin repeat protein)
- PRKACA (protein kinase cAMP-activated catalytic subunit alpha)
- PRKACB (protein kinase cAMP-activated catalytic subunit beta)
- RPS6KA6 (ribosomal protein S6 kinase A6)
- SFRP2 (secreted frizzled related protein 2)
- SNAI1 (snail family transcriptional repressor 1)
- SOX17 (SRY-box transcription factor 17)
- SUFU (SUFU negative regulator of hedgehog signaling)
- SULF1 (sulfatase 1)
- TBX2 (T-box transcription factor 2)
- TULP3 (TUB like protein 3)
- WNT5A (Wnt family member 5A)
